# response to amino acid starvation (GO:1990928)

Organism: Drosophila melanogaster
Source: FlyEnrichr library GO Biological Process GeneRIF Predicted zscore
Set type: genes predicted for the term from their co-expression with genes already linked to it

Genes (24):
- bin3 (bicoid-interacting protein 3)
- cnk (connector enhancer of ksr)
- Dcr-1 (Dicer-1)
- dos (daughter of sevenless)
- Ge-1 (Ge-1)
- hep (hemipterous)
- Hira (hira)
- mei-41 (meiotic 41)
- mld (molting defective)
- mus101 (mutagen-sensitive 101)
- Nup154 (Nucleoporin 154kD)
- Nup214 (Nucleoporin 214kD)
- pds5 (precocious dissociation of sisters 5)
- PolH (DNA polymerase eta)
- Polr2A (RNA polymerase II subunit A)
- POSH (Plenty of SH3s)
- Rbf (Retinoblastoma-family protein)
- Scm (Sex comb on midleg)
- sktl (skittles)
- Spc105R (Spc105-related)
- Sym (Symplekin)
- trr (trithorax-related)
- wge (winged eye)
- woc (without children)
